# synaptic transmission involved in micturition

Organism: Bos taurus
Source: Gene Ontology annotations
Aspect: biological process
Evidence codes: IBA biological aspect of ancestor; IEA electronic annotation; ISS sequence or structural similarity

The process of communication from a neuron to a smooth muscle in the bladder that contributes to the expulsion of urine from the body.

Genes annotated directly (2):
- CHRNA3 (cholinergic receptor nicotinic alpha 3 subunit): involved in, IEA; ISS
- CHRNB4 (cholinergic receptor nicotinic beta 4 subunit): involved in, IBA

Identifier: GO:0060084
Parent terms: is a neuromuscular synaptic transmission; part of micturition
